Disease: cutaneous Paget's disease
Species: Rattus norvegicus
Database: Rat Genome Database disease ontology annotations
Description: A skin carcinoma that is characterized by infiltration of the skin by neoplastic large cells with abundant pale cytoplasm and large nuclei with prominent nucleoli.
Identifier: DOID:3450
Synonyms: cutaneous Paget disease; Extra Mammary Paget's Disease; extramammary Paget's disease; extra mammary Paget disease; extramammary Paget disease; extra-mammary Pagets disease
Parent terms: is a adenocarcinoma; is a skin carcinoma; is a Ductal, Lobular, and Medullary Neoplasms
Evidence codes: ISO sequence orthology

Genes annotated directly (1):
- Pik3ca (phosphatidylinositol-4,5-bisphosphate 3-kinase, catalytic subunit alpha): severity, ISO PMID:22522847
